Organism: Homo sapiens
Source: DisGeNET, all sources
Class: Disease or Syndrome

Score 0.3 or more (1):
- CD209 (CD209 molecule)

Score 0.1 to 0.3 (8):
- IFNG (interferon gamma)
- IL10 (interleukin 10)
- PTPN11 (protein tyrosine phosphatase non-receptor type 11)
- TNF (tumor necrosis factor)
- IVNS1ABP (influenza virus NS1A binding protein)
- ERVK-6 (endogenous retrovirus group K member 6, envelope)
- SENP8 (SUMO peptidase family member, NEDD8 specific)
- ERVK-32 (endogenous retrovirus group K member 32, envelope)

Score below 0.1, mostly text-mined (351):
IFNA1 IFNA13 IL1B HLA-A LSAMP PLAAT4 LAMP3 HLA-DRB1 RIGI IFIH1 IL6 POLA1 ERVW-1 ROBO3 ERVK-20 CDK9 CRP GPT IL4 CXCL8 CXCL10 MICB RAF1 CCL5 VEGFA
CLEC5A ALB CCR5 FCGR2A GP1BA HLA-C KRAS MBL2 OAS3 RHD SARS1 SOAT1 THBD TNFSF10 PLCE1 SARS2 FBXW7 RSAD2 RBM45 NR0B1 CD40LG DHX9 ATN1 EGFR FASN
GEM GZMB CFH HLA-B HSPA5 IFNAR2 IGHG3 IL1RN IL18 KDR KIR2DL1 KIR3DL1 KIR3DS1 LGALS9 MPZ OAS1 PF4 PMP22 PTGS2 RNASE1 RNASEL CCL2 CCL3 CCL4 TAP1
TAP2 THPO TLR3 TLR4 VDR ARHGEF5 MBTPS1 SPHK1 TIMELESS MYOM2 EIF2AK3 CCL4L2 IFITM3 CSPG5 HPSE ADAMTS13 PADI4 SLC17A5 HAVCR1 TLR8 MAVS NLRP3 IFNL1 STING1 CCL4L1
MIR21 SERPINA3 ABO ADAR AHR AKT1 ANGPT1 ANXA2 ANXA5 APRT KLK3 BMAL1 BAK1 BCL2 BID BST2 CAT CD9 CD14 CD33 CD38 CD69 CEBPB CEACAM8 CCR1
CP CLDN7 CSF2 CTLA4 CYMD DAXX DDX6 EIF4E ELAVL1 ERBB2 ERBB4 ERN1 ESR1 ESR2 F5 FCGR1A FCGR2B FCGR3A FCGR3B FLNB IFI6 G6PD GABPA GAPDH GAS6
GATA3 GC GDF1 GLS CXCR3 HGF HLA-DQA1 HLA-E HMGB1 HMGCR HP HSF1 HSP90AA1 ICAM3 IFNAR1 IFNB1 IL1A IL2 IL2RA IL3RA IL4R IL6R IL11 ILF2 ILF3
INSR INSRR IRF1 IRF7 ITGAX KIR2DL3 KIR2DS1 KIR2DS5 KLRC1 KPNB1 KPNA2 TNPO1 LTA CAPRIN1 MATK MFAP1 CXCL9 MMP2 MMP9 MNT MPL MT-CO1 MT-CO2 MYD88 NUCLEOLIN
NFE2L2 NFKB1 NFYA NOS3 CNOT2 OAS2 P2RX1 P2RX3 P2RX4 P2RX5 P2RX7 P2RY1 P2RY2 P4HB PAH SLC25A3 PIK3CA PIK3CB PIK3CD PIK3CG PLAT PPP2R5E PRKAA1 PRKAA2 PRKAB1
MAP2K1 PRNP RAB6A REL REG1A RELA SCD CXCL11 SELE SI SMARCB1 SPP1 SSB STAT3 SYK SYT1 TCF7L2 TGFB1 TGFB2 TLR1 TLR2 TM7SF2 TP53 TPI1 TPM4
HSP90B1 TSC2 TTN TXNRD1 VCAM1 VIM VWF XBP1 CNBP MOGS STAM APOL1 MKNK1 USO1 HSD17B6 TNFRSF10B SQSTM1 MGAM HAP1 SOCS3 CLDN1 P2RX6 IL33R AURKB PIWIL1
S1PR2 CHST10 IKBKE NUP153 SH2B3 DNM1L PTPRU RCL1 NOD1 NXF1 PROCR PRDX4 AGPAT1 OLFM4 CERS1 LILRB1 TMED2 TPPP CHP1 MLXIP RAB18 P2RX2 ARC EXOC7 GRIP1
SEC14L2 SMUG1 NAAA APEX2 MYLIP NPC1L1 TRAT1 UBE2J1 SIRT6 RETREG1 SPHK2 AICDA RPTOR TRPV4 HPSE2 GOLPH3 SMOC1 GORASP1 WNK1 DDX50 MAPKAP1 DHX40 MAGT1 HELZ2 IL33
IL17F TIRAP CGAS LRG1 EGFLAM TRIM69 NRSN1 PIWIL4 RNF168 STT3B MARCHF8 MIF-AS1 PRSS57 MIRLET7E MIR146A MIR378A MIR484 NCF1 MIR744 KIR2DS2 LINC01672 MICA P2RX5-TAX1BP3 PERCC1 MTCO2P12
H3P19

Disease: Dengue Fever
UMLS: C0011311
